small-subunit processome assembly
Saccharomyces cerevisiae S288C, Gene Ontology annotations

The aggregation, arrangement and bonding together of proteins and RNA molecules to form a small-subunit processome.

Identifier: GO:0034462
Synonyms: small subunit processome assembly; SSU processome assembly
Parent terms: is a protein-RNA complex assembly; part of cytosolic small ribosomal subunit assembly
Aspect: biological process
Evidence codes: IBA biological aspect of ancestor; IMP mutant phenotype

Genes annotated directly (2):
- ESF2 (RNA-binding ATPase activator ESF2): involved in, IMP PMID:15964808; IBA
- MRD1 (RNA-binding ribosome biosynthesis protein MRD1): involved in, IMP PMID:18586827
